Gene set: MP:0008547 abnormal neocortex morphology
Species: Mus musculus
Database: Enrichr library MGI Mammalian Phenotype 2017
Set type: genes associated with a phenotype

Genes (24):
Foxg1, Zbtb18, Dmrt3, Pafah1b1, Id4, Ccdc88a, Mcph1, Chd7, Cadm1, Arhgap33, Esr2, Cux2, Dmrta2, Clcn7, Mks1, Wdfy3, Aspm, Npc1, Pros1, Arx, Brinp1, Itpr3, Lhx2, Foxc1
